Compound: dopamine
Organism: Homo sapiens
Source: DSigDB
Evidence: approved drug, PubChem bioassay activity

Targets (25):
- CA1 (carbonic anhydrase 1)
- CA9 (carbonic anhydrase 9)
- TDP1 (tyrosyl-DNA phosphodiesterase 1): Potency 4.1095 uM; Potency 5.1735 uM
- MPHOSPH8 (M-phase phosphoprotein 8): Potency 1.0621 uM
- FEN1 (flap structure-specific endonuclease 1): Potency 0.8437 uM
- SLC6A3 (solute carrier family 6 member 3): IC50 0.46 uM; Ki 6.4 uM
- CA6 (carbonic anhydrase 6)
- CA2 (carbonic anhydrase 2)
- DRD1 (dopamine receptor D1): EC50 0.02 uM; EC50 0.035 uM; EC50 0.039 uM; Potency 0.0517 uM
- MTNR1B (melatonin receptor 1B): Ki 9.1 uM
- CA7 (carbonic anhydrase 7)
- CA5B (carbonic anhydrase 5B)
- NFE2L2 (NFE2 like bZIP transcription factor 2): Potency 0.3758 uM; Ratio Potency (uM) 0.643034 uM
- DRD4 (dopamine receptor D4): Ki 0.0012 uM; EC50 0.0022 uM; Ki 0.0062 uM; EC50 0.01 uM
- TP53 (tumor protein p53): Potency 12.5893 uM
- MTNR1A (melatonin receptor 1A): Ki 7.1 uM
- CA14 (carbonic anhydrase 14)
- SLC6A2 (solute carrier family 6 member 2): IC50 0.00663 uM
- CA4 (carbonic anhydrase 4)
- DRD2 (dopamine receptor D2): Ki 0.00189 uM; Ki 0.0029 uM; EC50 0.0067 uM; Ki 0.017 uM
- HIF1A (hypoxia inducible factor 1 subunit alpha): Potency 10.0 uM
- DRD3 (dopamine receptor D3): EC50 0.0018 uM; EC50 0.00476 uM; EC50 0.0058 uM; EC50 0.0061 uM
- CA3 (carbonic anhydrase 3)
- CA5A (carbonic anhydrase 5A)
- CA12 (carbonic anhydrase 12)
